Organism: Homo sapiens
Source: Orphanet rare diseases and associated genes

Associated genes (1):
- KCTD7 (potassium channel tetramerization domain containing 7): disease-causing germline mutation(s), PMID:39350080

Disease: CLN14 disease
A rare neuronal ceroid lipofuscinosis characterized by infantile-onset (9-11 months) neurocognitive regression, microcephaly with brain atrophy, myoclonus, vision loss and premature death.
Identifier: ORPHA:699708
Parent terms: is a Neuronal ceroid lipofuscinosis
